WFDC2 (Homo sapiens): relations recorded in curated interaction databases

WFDC2 interacts with ACTB (IntAct) [PMID 25362534]; ACTN1 (IntAct) [PMID 25362534]; ACYP2 (IntAct) [PMID 25362534]; ANXA2 (IntAct) [PMID 25362534, 31210752]; ARL13B (IntAct/BioGRID) [PMID 32296183]; BTBD1 (IntAct/BioGRID) [PMID 28514442]; CD79A (IntAct/BioGRID) [PMID 32296183]; COQ9 (IntAct/BioGRID) [PMID 32296183]; CPLX4 (IntAct/BioGRID) [PMID 32296183]; CREB3L1 (IntAct/BioGRID) [PMID 32296183]; CRP (HPRD) [PMID 11027634]; CRTAC1 (IntAct/BioGRID) [PMID 28514442, 33961781]; CYB5R3 (IntAct/BioGRID) [PMID 32296183]; EIF1AX (IntAct/BioGRID) [PMID 28514442]; EMC4 (IntAct/BioGRID) [PMID 28514442]; FAM209A (IntAct/BioGRID) [PMID 32296183]; FCER1G (HPRD) [PMID 10825177]; FCGR2A (HPRD) [PMID 9295288]; FCGR3A (HPRD) [PMID 10961879]; FKBP7 (IntAct/BioGRID) [PMID 28514442, 32296183, 33961781]; FYN (HPRD) [PMID 11943772]; GORAB (IntAct/BioGRID) [PMID 32296183]; GRN (IntAct/BioGRID) [PMID 28514442]; LMNA (BioGRID) [PMID 24623722]; LYN (HPRD) [PMID 11943772].
WFDC2 interacts with MMP2 (IntAct) [PMID 31210752]; MYH9 (IntAct) [PMID 25362534]; PANX1 (IntAct/BioGRID) [PMID 32296183]; PDIA5 (IntAct/BioGRID) [PMID 28514442, 33961781]; PTN (IntAct/BioGRID/HPRD) [PMID 16169070]; PTPRF (IntAct/BioGRID) [PMID 28514442, 33961781]; SLC22A23 (IntAct/BioGRID) [PMID 32296183]; STOM (IntAct/BioGRID) [PMID 32296183]; TMX2 (IntAct/BioGRID) [PMID 32296183]; TPM3 (IntAct) [PMID 25362534]; TUBB (IntAct) [PMID 25362534]; WDR81 (IntAct/BioGRID) [PMID 28514442, 33961781]; WDR91 (IntAct/BioGRID) [PMID 28514442, 33961781]; YES1 (HPRD) [PMID 1715582].